Auricularia auricula-judae: curated Gene Ontology annotations
Source: UniProt-GOA
Evidence codes: EXP inferred from experiment; IDA direct assay

heme binding (molecular function, GO:0020037)
- dyp1 (Dye-decolorizing peroxidase AauDyP1): enables, IDA PMID:23235158; enables, IDA PMID:25495127; enables, IDA PMID:25542606

lactoperoxidase activity (molecular function, GO:0140825)
- dyp1: enables, EXP PMID:25153532; enables, EXP PMID:23111597; enables, EXP PMID:19756587

peroxidase activity (molecular function, GO:0004601)
- dyp1: enables, IDA PMID:23111597; enables, IDA PMID:19756587; enables, IDA PMID:25153532
